Hoxd10 (homeobox D10)
Mus musculus, RegNetwork

Targets (5):
- Pbx3 (pre B cell leukemia homeobox 3)
- Zfp292 (zinc finger protein 292)
- Pbx2 (pre B cell leukemia homeobox 2)
- Gmnn (geminin)
- Pbx1 (pre B cell leukemia homeobox 1)
